microRNA set: GO0000381 regulation of alternative mrna splicing via spliceosome
Species: Mus musculus
Database: miEAA, miRWalk GO mature

microRNAs (12):
- mmu-miR-124-3p
- mmu-miR-136-5p
- mmu-miR-15a-5p
- mmu-miR-190a-5p
- mmu-miR-223-3p
- mmu-miR-24-3p
- mmu-miR-30e-5p
- mmu-miR-425-5p
- mmu-miR-541-5p
- mmu-miR-758-3p
- mmu-miR-7b-5p
- mmu-miR-9-5p
